Transcription factor: BHLHA15 (basic helix-loop-helix family member a15)
Species: Homo sapiens
Database: DoRothEA, low-confidence levels D and E
Confidence scale: A (highest, curated) to E (lowest, predicted from motifs or co-expression)

Confidence E, positive mode of regulation (1068):
HOMER2, PROSER1, EML6, TNFRSF18, SPTBN2, SRP54, SLAMF7, SEC11C, IQSEC1, C19orf47, ANXA8L1, KCNMB3, TTI1, CD4, SLC5A4, PLCB4, OR52E2, TRPM1, FAH, VSIG8, RNF144A, SNF8, EAF2, PDIA4, ADORA2A,
C19orf33, SLC13A3, ZNF571, ENTPD2, THEMIS2, RIT1, SLC35B1, KRT31, LZTS3, MROH9, SLC35A2, MS4A7, KRTAP9-4, CBFA2T2, SLCO1B7, CHGA, KCNQ1, OR5F1, KRTAP10-5, CD22, TMEM52, ARF1, ZNF595, PIEZO2, PDK2,
TNIP1, PSMA8, PCDH17, LMAN1, SNX22, CINP, KRTAP4-4, LRRC7, SLC1A4, CABP5, LEMD2, NEB, PDZD2, CNGA2, CCDC159, PPFIA4, TMED3, ZNF275, C11orf96, PTMA, PSG8, ARL14EP, SMAD9, DHX32, VARS2,
ZNF836, OR13C9, SPINT2, CELA3A, GFUS, NBEA, TMED2, KLK12, PSMG4, P4HB, NAT1, SPCS1, MYNN, ELF2, MRTFB, C16orf78, KRTAP4-2, SOX12, RANBP17, SSR4, PRSS2, MYO16, IL17F, NOP58, MT3,
PICK1, RAB2A, RASGEF1C, AZGP1, CALHM2, OR4D1, TRMT10A, ASPHD1, RSPO4, KIR3DL3, ABCA1, ZHX1, LGALS9B, BST1, MTMR1, LMAN2, GALE, KRTAP4-7, ATF7IP2, MOS, ZNF431, MLPH, ABCB5, NFXL1, PCSK1N,
PDIA5, IL15RA, SEC24D, RASSF8, CYB561D2, CFLAR, ABL2, CCDC92, SELENOI, ALG1, ATP4B, ACTR8, CTNNB1, RFX7, PRKACA, POU2AF1, GLRA4, KRTAP1-4, CC2D1B, STYK1, GZMK, VAX2, CLDN3, LGALS9, NPM2,
DCAF12L1, SIGLEC11, SMIM20, SPINK7, CALB2, CAPN3, ZC3H14, HIPK2, CMSS1, SMR3B, CBX1, ACOT2, ADGRB1, RASGRP3, STATH, PRDM1, VILL, PCNX3, CHDH, KRTAP12-1, CYP27B1, TTLL12, CAPN8, FHOD3, USP35,
ABCA2, RTL9, PPARA, GPT2, CRACR2B, ALKBH8, FOXA3, FEN1, SIDT1, D2HGDH, LRRC59, RRP12, HASPIN, SLC44A1, PNPLA1, SLF2, ANKRD18A, PLCB3, IL17RE, SATB2, CREBZF, ARFGEF3, TECPR2, ZNF415, ADGRB2,
YPEL3, PNOC, CORO1C, MRI1, TOPAZ1, DHRS9, HERPUD1, DGCR6L, MAP3K14, NCMAP, ITGAE, C20orf141, RPL37A, WDR5, NANS, ACY3, LEMD1, IGSF10, KRT34, NDST4, CNBD2, ILF2, CIP2A, KIF18B, POR,
SSR2, PRSS33, PRSS3, CDC42BPG, C2orf72, AKAP10, MYH3, ARMC12, CCDC166, ELMOD3, STT3A, PNP, MTTP, SYTL1, ADCY5, CARHSP1, SUN3, PABPN1L, KRTAP9-3, IGDCC4, CAPN15, ANK1, SMTN, OR56A5, HSPB1,
ABCG5, STK38L, SLC35C1, KCNS3, KPNB1, NEDD4L, GABRG1, MCPH1, AGTPBP1, SSTR1, WFIKKN2, TOR3A, HCN2, TBCC, RPS2, IFT172, ZSCAN2, METTL15, CHMP4C, CDYL2, TNFSF10, TMEM63A, SLC24A5, HDHD5, ZNF823,
USF1, C22orf31, SSR3, GMPPA, C3orf52, SH3BP2, KBTBD11, CASTOR3P, C3orf62, TMEM51, TRPC3, TRIO, CD1D, RRBP1, CLDN18, TECPR1, CLDN19, ALG5, LFNG, ZNF611, RNF31, MZB1, ANGPTL6, HIRA, PAMR1,
ANTXR2, MPZL3, MYOC, FAM149B1, FTCD, F8A1, FAM169A, SLC39A7, OR2G2, ARHGEF16, DCC, YIPF2, CAB39, PHLDB2, TMEM82, TFR2, PDHA2, ANKRD36B, TRPV6, EGF, TANC2, C14orf93, MYO1A, CNKSR2, SLC5A7,
SDCBP2, UNC45A, GRM5, SPRYD3, DYNC2LI1, TMEM37, PNLIPRP1, SAMSN1, PRDX4, PAX4, TFEC, MARCHF11, C22orf39, SCARA5, ERLEC1, CLIP4, TEF, IFFO1, OR4B1, GLDC, KRTAP4-9, TSHR, NKIRAS1, MGAT2, SRRD,
PLPP5, PPFIBP2, CACNB2, RGPD4, CORO2A, CDKL1, RAP1GDS1, PDIA3, MYDGF, ASB12, LYZ, WFDC10B, RPN2, TLR6, DERL3, PARP1, MMP2, MYO1G, SRP19, CCDC107, NSD2, ARFGAP3, CRELD2, DNHD1, OPALIN,
KRT7, AAGAB, DGKD, IHO1, ADGRG5, USP42, CLEC12A, MSRB2, CHRNA4, KRTAP1-3, HCCS, ANXA8, TMEM106B, AK3, SLC17A1, PPP1R18, OTOA, CAMKK1, RALGAPB, FICD, ABCG1, ARHGEF1, HSP90B1, KRTAP22-2, NRL,
STAB1, SSTR3, KIF23, BAZ2A, MAP2K5, AQP5, FRMD1, HSPA13, MIF, IQCF1, LRRC34, CLPB, DCAF4, FA2H, MT1M, CCDC91, UBE3B, SRPRB, B9D1, ARL14EPL, FAM170B, DHRS13, C14orf180, RAD9A, HYOU1,
UBE2J1, HMGN4, MCFD2, DEFB112, ZNF215, TCL1B, SERINC4, SLC38A11, TXNL1, HOPX, GRAP2, DERL2, PLEC, PRKAG3, MUC4, TMED9, CEL, KDM7A, ZNF182, ESYT2, CYP11B1, MGAT5, EHF, TSBP1, NXF5,
MDGA2, MTURN, ZBTB20, SLC25A32, TAS1R3, JSRP1, COCH, GP2, ACP2, FTSJ1, ZNF837, SOCS7, TM9SF1, HSH2D, PLS3, LILRB1, KRTAP4-1, TOX3, DIPK1B, TBC1D30, MAP2K3, TMEM125, QSER1, MICAL1, SHC4,
TMEM140, EMD, FBXO16, TINAGL1, SEC13, CFAP58, NF1, GPBP1, SPATA31A6, KALRN, KDM2A, CENPH, KRTAP10-9, ST6GALNAC4, OR5J2, ADAM28, ANKRD66, MPRIP, SLC16A9, C2CD4A, B3GAT2, TRIB1, SYT7, SEC61G, FRMD5,
YIF1A, DTHD1, SERPINA4, BNIPL, SOS1, RBM4, PGM3, POU5F1, CDK11B, WDR91, CEP85L, MUC6, LAYN, PYCR1, NOL4L, RBM39, DNAJB9, FLYWCH1, OR10X1, HHAT, SLC35E1, DRC4, ADAM17, RIT2, ERGIC1,
BUB1, AGMAT, NBAS, LAMTOR3, MON1B, ABCA5, NRCAM, NECAB1, CYB5D2, ANKRD22, SEL1L3, HELZ2, NINJ1, PRSS16, OR9K2, NHSL2, TTC39A, CAVIN4, PCSK2, TNN, ARHGEF10L, CCDC184, DPY19L4, SLC2A14, FARSA,
ACACA, UBE2Q1, CD79A, CCR5, MYL11, WDR13, SLC38A5, RGS4, CCDC188, TRIM67, ZNF750, STK24, HADHA, CYP20A1, RGS21, MAPK14, PROSER3, TRIM68, PLEKHG6, ZNF225, C9orf72, SUPT20H, KRTAP12-3, CDK4, MBOAT7,
NSRP1, MELK, KLHL2, PTPN20, CLEC9A, IGFN1, FAM3D, INS, PTK7, HCAR1, EPO, COPE, PACRG, DHX37, SPSB4, TMEM239, GRK6, SVEP1, ELAPOR1, PRDM8, OR5V1, KRTAP10-4, CD163, LARGE2, TSC22D3,
ATXN3L, TOP2A, RFX3, IDH1, NIBAN3, CPSF4, AACS, BIK, ZNF567, CDH12, PREB, PMCH, MS4A12, BLK, EIF4ENIF1, UBXN6, PRL, RGS5, CPLANE2, CRIP2, RXRG, INTS2, TXNDC11, TAF9, TLK1,
EMB, TFF3, TMEM266, JARID2, PCDHB1, KLRK1, TCEANC, RAB41, KCTD11, CACNA1E, AHCTF1, LCE3D, ANKS6, ARID1B, SELENOS, FES, MAPK13, PIM2, NAGLU, DIS3L, REG3G, ARID1A, TCF7L2, ACTR3B, RBAK,
LDB1, FRAS1, LONRF1, PTCD1, ADCK5, PRMT2IP, ATP12A, SPX, FAM182B, KRTAP1-5, RIN1, WDR26, OR6P1, TSPAN32, FXYD7, HYPK, SRPRA, MX1, PGGHG, SSR1, KCTD14, DDX4, RBFOX3, SMAD1, SAPCD2,
PTPRS, KCNJ18, C17orf107, SRL, ABAT, ANKRD36, SPDEF, SNAPC2, TXNDC5, HJURP, MCUR1, WNT4, ILDR1, SLC6A12, GBA2, SPCS2, AP1M2, PURG, OLR1, MYO9B, ABCA13, FAM50B, HTR2B, COPZ1, CACNG2,
SLC12A2, FBXO30, LPCAT2, PRELID3A, RP2, EZR, WNK1, OR7A10, SH2D6, EIF4G3, FMNL1, MATN4, ABCG8, ADGRF3, BBS12, ELL3, SLC4A2, KSR1, BTRC, SLC4A5, CDC25A, DNAH17, CXXC1, GPR19, SLC12A8,
MBD3L5, DAB1, OTOG, GRHL3, KRTAP9-2, C8A, DYM, BCL6, DDOST, TBL2, GMPPB, SOAT2, OR10A4, UCK2, DACH2, SCRN1, DDR1, NFATC2IP, N4BP2L2, SUB1, EEF1D, WSCD2, PTPRM, ISG20, PTH2R,
SGMS1, KRTAP10-3, RPRD1B, APOH, BEST2, GNG2, PLBD2, NR4A2, ZSCAN12, CRIPTO, STUB1, IQCH, CCDC150, AGR2, MBD3L3, ADM2, CHRND, ARL6IP4, ZBTB14, LYPD5, PMM2, KMT5C, IRF4, TOX2, ZNF714,
SLC7A8, LGI4, MDGA1, ITPR1, CXCL2, GSTT2B, BMERB1, TMEM214, MANF, SNUPN, MS4A14, SYCN, HSPBAP1, ZHX1-C8orf76, SLC50A1, EXOC4, FREY1, ZSCAN10, IL6R, PVALB, ALDH3A1, NFYA, SLC13A2, TUBAL3, CHIA,
DYRK4, RBBP5, BSND, SPCS3, PRKCB, DGCR6, LRPAP1, SLC22A7, PLEKHM1, PGBD1, MYOF, GM2A, SYT17, CLPTM1L, KRTAP12-2, CHD4, LCP2, MYO7A, FOXJ2, EOGT, HDLBP, GRAPL, DDX11, SND1, SYT13,
ANKMY1, SEC23B, RNASE10, KIR2DS2, IFNA13, FAM174B, HPS4, SMPDL3B, SPATA13, AGAP3, ARSL, HM13, TMPRSS2, SKIL, AP3D1, NCOA4, LCN2, ACSL1, KNL1, CCDC122, CLPS, SERP1, FCRL6, SEC14L3, MROH7,
DNAH14, DCLK3, SDC1, KRTAP9-1, TCN1, BORCS5, HOXC12, PTRH2, MED15, KIR2DL3, TRIM25, JCHAIN, RGS12, GLIS3, OTUB1, SYNGR1, TCERG1L, GOLM1, SRP68, CTNNA1, SPINK14, AGBL4, SLC26A5, FYN, CCDC3,
MEI1, FKBP11, TNFRSF17, PPP1R17, SCN8A, RBM26, SCIMP, POLR3B, UBR4, TMEM132D, SCN11A, VAV2, SIN3A, BFAR, POLDIP3, PARP10, KCNH3, ERC2, KCNE3, KRTAP4-12, MEF2A, NHLRC3, NKX2-2, AKR1C3, SLFNL1,
KIR2DS5, ECM1, PTPRCAP, CD27, PLPP6, KIR2DL1, CABP2, HSPB6, TMEM258, BTG4, SLC6A19, TIAL1, DGKH, TENT5C, ZNF547, SLC24A1, IL18RAP, LIPM, MEP1A, KCNA10, SURF4, CLASRP, DDX49, TMEM260, CMTM1,
FBXO10, BRSK1, CCNH, COPG1, SEC61B, B4GAT1, CD209, CDC6, ACSL6, RAB9A, LGALS9C, ABI2, PARP8, ZNF260, USP48, RIPK4, LRRC8B, FCRL5, RIC8B, USP11, FOXQ1, ZNF668, PIGQ, KRTAP4-11, LRRC26,
CYB561, SACK1E, DPEP1, TMC2, FRYL, PPEF1, CREB3L1, GRAP, UNC50, SEC61A1, ASF1B, ABCC9, STAM, FGD3, TOGARAM2, A1BG, CDK11A, PPM1N, R3HCC1, C16orf96, MCMDC2, MFNG, REG1B, DNAH12, RLF,
TLN2, PLXNA2, DDI2, AKR1D1, MAP3K13, UPF3A, MADCAM1, RAB3D, ABI1, OR10T2, BNIP5, ALG2, CAMK2N1, FRAT2, BICDL2, NHLRC4, SYVN1, RABAC1, COPB2, HNF1B, TRAK1, LRIT1, OR52J3, RNF223, SGMS2,
FCRL1, AMPD1, MAPK10, KRTAP4-3, IL10RB, HMOX2, CLEC4M, DYNC2I1, KCNT1, RO60, B3GLCT, ARFIP2, TPST2, CTNNBL1, LYPD8, ATG14, CAPN12, PPIB, HAS1, ATG4A, GFPT1, PLEKHG5, RAB26, UAP1L1, COL20A1,
F8, ERN1, WDFY2, MLLT11, KRTAP9-7, SDF2L1, DGKK, AXIN2, HYAL2, OR2L13, SYNE1, PRSS8, TBCK, MED23, KDM5A, MFSD6L, DEFB121, KRT33B, GRAMD1A, EMID1, SLC38A10, CCL16, PLA2R1, KRTAP10-11, SLC6A13,
TRAPPC6B, IGLL5, SETD5, CYLC1, COA5, TIPARP, MYO18B, CEP131, GORASP2, XPNPEP1, SFXN2, FOXA1, INSYN2A, MBD3L4, TMEM238, HOXA9, KRT33A, PFKFB3
